Organism: Mus musculus
Source: MSigDB 2026.2.Mm, Mammalian Phenotype Ontology

Members (10):
- Bcl10 (B cell leukemia/lymphoma 10)
- Csnk2a1 (casein kinase 2, alpha 1 polypeptide)
- Grhl2 (grainyhead like transcription factor 2)
- Hectd1 (HECT domain E3 ubiquitin protein ligase 1)
- Lmo4 (LIM domain only 4)
- Mixl1 (Mix paired-like homeobox)
- Pax3 (paired box 3)
- Por (cytochrome p450 oxidoreductase)
- Smarcc1 (SWI/SNF related BAF chromatin remodeling complex subunit C1)
- Tfap2a (transcription factor AP-2, alpha)

Set: MP_ABNORMAL_NEURAL_FOLD_ELEVATION_FORMATION
any anomaly in the process by which the lateral borders of the neural plate begin to migrate upwards to form the neural folds, caused by the proliferation of the underlying mesoderm
Exact source: MP:0004838
